Organism: Homo sapiens
Source: Harmonizome dataset KEA Substrates of Kinases
Set type: kinase
Association: substrate-kinase associations from low-throughput or high-throughput phosphoproteomics data
Measurement: association by data aggregation

Genes (13):
BRAF CREB1 FLII FOXO1 FOXO3 GSK3A GSK3B HTT ITCH KCNJ1 MAP3K3 NDRG2 NEDD4L

Set: SGK3
serum/glucocorticoid regulated kinase family, member 3. This gene is a member of the Ser/Thr protein kinase family and encodes a phosphoprotein with a PX (phox homology) domain. The protein phosphorylates several target proteins and has a role in neutral amino acid transport and activation of potassium and chloride channels. Alternate transcriptional splice variants, encoding different isoforms, have been characterized. [provided by RefSeq, Jul 2008] (NCBI Entrez Gene Database, 23678)
Link: http://www.ncbi.nlm.nih.gov/gene/23678
